Organism: Homo sapiens
Source: Enrichr library lncHUB lncRNA Co-Expression
Set type: genes whose expression correlates most with the named gene across public RNA-seq samples
Resource: https://amp.pharm.mssm.edu/lnchub/

Genes (100):
- BANF1 (barrier to autointegration nuclear assembly factor 1)
- CBY1 (chibby 1, beta catenin antagonist)
- TRPT1 (tRNA phosphotransferase 1)
- FAM181A (family with sequence similarity 181 member A)
- CATSPERH (catsper channel auxiliary subunit eta)
- ATPAF1 (ATP synthase mitochondrial F1 complex assembly factor 1)
- UQCR10 (ubiquinol-cytochrome c reductase, complex III subunit X)
- C22orf15 (chromosome 22 open reading frame 15)
- COPE (coat protein complex I subunit epsilon)
- KLHL14 (kelch like family member 14)
- PTPMT1 (protein tyrosine phosphatase mitochondrial 1)
- HIGD2A (HIG1 hypoxia inducible domain family member 2A)
- LPAR3 (lysophosphatidic acid receptor 3)
- STXBP6 (syntaxin binding protein 6)
- FMC1 (formation of mitochondrial complex V assembly factor 1)
- LRTOMT (leucine rich transmembrane and O-methyltransferase domain containing)
- COX8A (cytochrome c oxidase subunit 8A)
- TRIR (telomerase RNA component interacting RNase)
- MPPED2 (metallophosphoesterase domain containing 2)
- IMMP1L (inner mitochondrial membrane peptidase subunit 1)
- PTOV1 (PTOV1 extended AT-hook containing adaptor protein)
- NDUFS3 (NADH:ubiquinone oxidoreductase core subunit S3)
- IFTAP (intraflagellar transport associated protein)
- FOXJ1 (forkhead box J1)
- RAI2 (retinoic acid induced 2)
- CTXN1 (cortexin 1)
- KCNK15 (potassium two pore domain channel subfamily K member 15)
- NDUFA11 (NADH:ubiquinone oxidoreductase subunit A11)
- FUZ (fuzzy planar cell polarity protein)
- RAB11B (RAB11B, member RAS oncogene family)
- RIBC1 (RIB43A domain with coiled-coils 1)
- DOK5 (docking protein 5)
- SLC25A38 (solute carrier family 25 member 38)
- PIERCE1 (piercer of microtubule wall 1)
- ATP5MG (ATP synthase membrane subunit g)
- C19orf53 (chromosome 19 open reading frame 53)
- RNF208 (ring finger protein 208)
- AGBL5 (AGBL carboxypeptidase 5)
- ZNF467 (zinc finger protein 467)
- RFXANK (regulatory factor X associated ankyrin containing protein)
- NDUFA3 (NADH:ubiquinone oxidoreductase subunit A3)
- COX5B (cytochrome c oxidase subunit 5B)
- TADA3 (transcriptional adaptor 3)
- DIPK1B (divergent protein kinase domain 1B)
- ATP6V0C (ATPase H+ transporting V0 subunit c)
- TMEM223 (transmembrane protein 223)
- IER5L (immediate early response 5 like)
- ECI1 (enoyl-CoA delta isomerase 1)
- HOXD3 (homeobox D3)
- ODAD3 (outer dynein arm docking complex subunit 3)
- ZSCAN1 (zinc finger and SCAN domain containing 1)
- MIF (macrophage migration inhibitory factor)
- EMX2 (empty spiracles homeobox 2)
- AKAP19 (A-kinase anchoring protein 19)
- C20orf96 (chromosome 20 open reading frame 96)
- POLR2J (RNA polymerase II subunit J)
- LIMS4 (LIM zinc finger domain containing 4)
- IRF2BPL (interferon regulatory factor 2 binding protein like)
- C6orf52 (chromosome 6 open reading frame 52)
- WDR83OS (WD repeat domain 83 opposite strand)
- KATNAL2 (katanin catalytic subunit A1 like 2)
- GPR137 (G protein-coupled receptor 137)
- NXNL2 (nucleoredoxin like 2)
- DNAJC30 (DnaJ heat shock protein family (Hsp40) member C30)
- ZNF837 (zinc finger protein 837)
- STX18 (syntaxin 18)
- SAMD10 (sterile alpha motif domain containing 10)
- MEIS1 (Meis homeobox 1)
- CLDN3 (claudin 3)
- RBM38 (RNA binding motif protein 38)
- WBP1 (WW domain binding protein 1)
- NDUFA7 (NADH:ubiquinone oxidoreductase subunit A7)
- MRPS26 (mitochondrial ribosomal protein S26)
- SOX17 (SRY-box transcription factor 17)
- TMA7 (translation machinery associated 7 homolog)
- ASRGL1 (asparaginase and isoaspartyl peptidase 1)
- ZNHIT2 (zinc finger HIT-type containing 2)
- POLR2I (RNA polymerase II subunit I)
- DNAJC4 (DnaJ heat shock protein family (Hsp40) member C4)
- LIMS3 (LIM zinc finger domain containing 3)
- ZFPL1 (zinc finger protein like 1)
- NDUFS8 (NADH:ubiquinone oxidoreductase core subunit S8)
- FZD3 (frizzled class receptor 3)
- KLHDC9 (kelch domain containing 9)
- ERI3 (ERI1 exoribonuclease family member 3)
- ZNF580 (zinc finger protein 580)
- IFT22 (intraflagellar transport 22)
- WT1 (WT1 transcription factor)
- ZMYND12 (zinc finger MYND-type containing 12)
- ZNF414 (zinc finger protein 414)
- TMEM179B (transmembrane protein 179B)
- CCDC157 (coiled-coil domain containing 157)
- NDUFB7 (NADH:ubiquinone oxidoreductase subunit B7)
- EYA2 (EYA transcriptional coactivator and phosphatase 2)
- ATP6V1B1 (ATPase H+ transporting V1 subunit B1)
- ZNF503 (zinc finger protein 503)
- OTUB1 (OTU deubiquitinase, ubiquitin aldehyde binding 1)
- BBLN (bublin coiled coil protein)
- HOXD4 (homeobox D4)
- WFDC2 (WAP four-disulfide core domain 2)

Gene list: MPPED2-AS1
